CABOZANTINIB S-MALATE
Homo sapiens, Harmonizome dataset DGIdb Drug Targets 2026

Link: https://dgidb.org/results?searchType=drug&searchTerms=CABOZANTINIB S-MALATE
Set type: drug
Association: protein-drug associations by data aggregation and curation
Measurement: association by data aggregation

Genes (20):
- GNA11 (G protein subunit alpha 11)
- METTL1 (methyltransferase 1, tRNA methylguanosine)
- RET (ret proto-oncogene)
- ROS1 (ROS proto-oncogene 1, receptor tyrosine kinase)
- CFLAR (CASP8 and FADD like apoptosis regulator)
- MET (MET proto-oncogene, receptor tyrosine kinase)
- PBRM1 (polybromo 1)
- VHL (von Hippel-Lindau tumor suppressor)
- CTNNB1 (catenin beta 1)
- HRAS (HRas proto-oncogene, GTPase)
- KIT (KIT proto-oncogene, receptor tyrosine kinase)
- TEK (TEK receptor tyrosine kinase)
- HGF (hepatocyte growth factor)
- KDR (kinase insert domain receptor)
- NRAS (NRAS proto-oncogene, GTPase)
- FLT3 (fms related receptor tyrosine kinase 3)
- ABL1 (ABL proto-oncogene 1, non-receptor tyrosine kinase)
- PIK3CA (phosphatidylinositol-4,5-bisphosphate 3-kinase catalytic subunit alpha)
- YES1 (YES proto-oncogene 1, Src family tyrosine kinase)
- TP53 (tumor protein p53)
